Organism: Homo sapiens
Source: Enrichr library Rummagene signatures
Set type: gene sets mined from supplementary tables of open-access papers
Resource: https://rummagene.com/

Labelled down (211):
ATG101, MICOS10-NBL1, MANEAL, FNTB, POLRMT, CCNF, CACNA2D4, PLIN2, CEACAM1, TPM2, ACP6, ACD, ICAM1, RRP1, FOSL1, NOC4L, AEN, SNRPF, PSG6, FTSJ1, SPRR2D, PRMT5, PABPC4, SLC52A2, CNNM3,
SLC17A9, FANCA, AURKB, RLBP1, TGM2, PRB3, PSG4, KIFC1, SLC25A10, CDC25C, CEACAM5, SIGMAR1, TMEM201, KCNK5, POLA2, H3C15, PLPP2, ANKH, PSRC1, PLAUR, TACC3, XYLB, MRGPRX4, SNAI1, CDT1,
SPRR2F, H3C13, CHID1, MYDGF, SLCO4A1, TOMM40, NOL6, GPT2, GRK6, PHF19, PPARG, FADS3, SMAGP, PDGFRL, RXRG, SLC27A4, BHLHE40, ABCG2, SDF2L1, SCML2, SPRR2B, SLC25A17, NRM, CDK5RAP1, PTPRF,
DDX39A, PHLDA2, RCN3, LIF, MYO19, SPRR2E, PRB2, NLE1, PVR, DDX56, RAD51, PSG8, PKMYT1, SOD3, GUSB, DCTPP1, PFKFB3, PRH2, SMYD5, ADM, SNRPD1, TOE1, ASF1B, SDC1, PES1,
ETV4, MRTO4, HMGA1, GEMIN4, TRMT1, KIF18B, RRP9, RPA3, PIMREG, CXCR4, AFAP1L2, RAD54L, CDCA5, TRAIP, LIG1, UBE2C, PSG7, CENPO, CCDC86, B4GALT3, H3C14, INCENP, H3C2, SLCO5A1, FGFR1,
IL22RA1, HSPBP1, TTLL12, CEACAM7, RNF26, MICA, SPRR2G, B3GNT7, SNRPB, REEP4, NBL1, TIMELESS, GAR1, SLC39A14, CDCA3, COL19A1, NCLN, RNF126, PSG3, SLC52A1, CDC20, RNASEH2A, DCPS, TBC1D30, CDC25A,
CLN6, SUSD5, PRB4, YDJC, CEACAM6, TRAF4, PRB1, ATAD3C, TAP2, ABTB2, METTL17, KCNN4, ATAD3A, TRIB3, SHROOM3, RIPK4, CX3CL1, RBM14, NCAPH2, TBL2, NOCT, CNIH3, GPR3, FBL, COLGALT1,
ZYX, CENPM, EDEM1, KRT18, PGAM5, PSG9, SLC5A6, LEMD2, MICB, SLC2A1, KIF22, GDF15, NPM3, UGP2, MRGPRX2, PRH1, EPHA4, SLC43A1, CHURC1-FNTB, CHAC1, SPRR2A, TXNDC5, DHRS13, TRAF1, RANGAP1,
SLC29A1, TMEM120B, IMP4, MYBL2, MRGPRX3, PSG1, RBM14-RBM4, SLC18A1, ATAD3B, GALNT18, FADS2

Gene list: PMC6915789-41467 2019 13360 MOESM6 ESM.xls-homodirection translation-down-Gene Symbol
Study: PMC6915789
